GO term: negative regulation of monoatomic ion transport
Species: Mus musculus
Database: Gene Ontology annotations
Description: Any process that stops, prevents, or reduces the frequency, rate or extent of the directed movement of charged atoms or small charged molecules into, out of or within a cell, or between cells, by means of some agent such as a transporter or pore.
Identifier: GO:0043271
Synonyms: down regulation of ion transport; down-regulation of ion transport; downregulation of ion transport
Parent terms: is a regulation of monoatomic ion transport; is a negative regulation of transport
Regulates: negatively regulates monoatomic ion transport
Child terms with annotated genes: negative regulation of sodium ion transport (16); negative regulation of serotonin secretion (6); negative regulation of iron ion transport (9); negative regulation of monoatomic ion transmembrane transport (98); negative regulation of potassium ion transport (39); negative regulation of calcium ion transport (70); negative regulation of zinc ion transport (2); negative regulation of monoatomic anion transport (6)
Aspect: biological process
Evidence codes: IDA direct assay; ISO sequence orthology

Genes annotated directly (4):
- Cnr1 (cannabinoid receptor 1): involved in, ISO
- Akap5 (A kinase anchor protein 5): involved in, ISO
- Pxk (PX domain containing serine/threonine kinase): involved in, IDA PMID:16135750
- Best3 (bestrophin 3): acts upstream of or within, IDA PMID:16563389

Further genes annotated to more specific terms (140):
- Ace (angiotensin I converting enzyme)
- Actn2 (actinin alpha 2)
- Adcyap1 (adenylate cyclase activating polypeptide 1)
- Agrn (agrin)
- Ahr (aryl-hydrocarbon receptor)
- Akt1 (Akt serine/threonine kinase 1)
- Ank3 (ankyrin 3, epithelial)
- Arln (allregulin)
- Atf4 (activating transcription factor 4)
- Atp1a2 (ATPase, Na+/K+ transporting, alpha 2 polypeptide)
- Atp7a (ATPase, copper transporting, alpha polypeptide)
- B2m (beta-2 microglobulin)
- Bcl2 (B cell leukemia/lymphoma 2)
- Bin1 (bridging integrator 1)
- Cab39 (calcium binding protein 39)
- Cabp1 (calcium binding protein 1)
- Cacna1f (calcium channel, voltage-dependent, alpha 1F subunit)
- Cacnb3 (calcium channel, voltage-dependent, beta 3 subunit)
- Calca (calcitonin/calcitonin-related polypeptide, alpha)
- Calm1 (calmodulin 1)
- Calm2 (calmodulin 2)
- Calm3 (calmodulin 3)
- Camk2d (calcium/calmodulin-dependent protein kinase II, delta)
- Casq2 (calsequestrin 2)
- Cav1 (caveolin 1, caveolae protein)
- Cav3 (caveolin 3)
- Cbarp (calcium channel, voltage-dependent, beta subunit associated regulatory protein)
- Cd300a (CD300A molecule)
- Commd1 (COMM domain containing 1)
- Crbn (cereblon)
- Crhr2 (corticotropin releasing hormone receptor 2)
- Drd3 (dopamine receptor D3)
- Dysf (dysferlin)
- Epo (erythropoietin)
- Eppin (epididymal peptidase inhibitor)
- Erln (endoregulin)
- Fbxo11 (F-box protein 11)
- Fcrl5 (Fc receptor-like 5)
- Fgf12 (fibroblast growth factor 12)
- Fkbp1b (FK506 binding protein 1b)
- Fmr1 (fragile X messenger ribonucleoprotein 1)
- Fxyd2 (FXYD domain-containing ion transport regulator 2)
- Gnao1 (guanine nucleotide binding protein, alpha O)
- Gnaq (guanine nucleotide binding protein, alpha q polypeptide)
- Gopc (golgi associated PDZ and coiled-coil motif containing)
- Gpr35 (G protein-coupled receptor 35)
- Grk6 (G protein-coupled receptor kinase 6)
- Gsto1 (glutathione S-transferase omega 1)
- Hamp (hepcidin antimicrobial peptide)
- Hamp2 (hepcidin antimicrobial peptide 2)
- Hcrt (hypocretin)
- Hes1 (hes family bHLH transcription factor 1)
- Hk1 (hexokinase 1)
- Hrc (histidine rich calcium binding protein)
- Hrh3 (histamine receptor H3)
- Hsd3b2 (hydroxy-delta-5-steroid dehydrogenase, 3 beta- and steroid delta-isomerase 2)
- Hsd3b3 (hydroxy-delta-5-steroid dehydrogenase, 3 beta- and steroid delta-isomerase 3)
- Hsd3b6 (hydroxy-delta-5-steroid dehydrogenase, 3 beta- and steroid delta-isomerase 6)
- Htr1b (5-hydroxytryptamine (serotonin) receptor 1B)
- Htr2a (5-hydroxytryptamine (serotonin) receptor 2A)
- Htr7 (5-hydroxytryptamine (serotonin) receptor 7)
- Icam1 (intercellular adhesion molecule 1)
- Inpp5k (inositol polyphosphate 5-phosphatase K)
- Iscu (iron-sulfur cluster assembly enzyme)
- Kcna5 (potassium voltage-gated channel, shaker-related subfamily, member 5)
- Kcnab1 (potassium voltage-gated channel, shaker-related subfamily, beta member 1)
- Kcne1 (potassium voltage-gated channel, Isk-related subfamily, member 1)
- Kcne2 (potassium voltage-gated channel, Isk-related subfamily, gene 2)
- Kcne3 (potassium voltage-gated channel, Isk-related subfamily, gene 3)
- Kcne5 (potassium voltage-gated channel subfamily E regulatory subunit 5)
- Kcnh2 (potassium voltage-gated channel, subfamily H (eag-related), member 2)
- Kcnq1 (potassium voltage-gated channel, subfamily Q, member 1)
- Kcnrg (potassium channel regulator)
- Kel (Kell metallo-endopeptidase)
- Maob (monoamine oxidase B)
- Map3k7 (mitogen-activated protein kinase kinase kinase 7)
- Mcub (mitochondrial calcium uniporter dominant negative beta subunit)
- Mmp9 (matrix metallopeptidase 9)
- Mrln (myoregulin)
- Mtnr1b (melatonin receptor 1B)
- Mtor (mechanistic target of rapamycin kinase)
- Nedd4 (neural precursor cell expressed, developmentally down-regulated 4)
- Nedd4l (neural precursor cell expressed, developmentally down-regulated gene 4-like)
- Nherf1 (NHERF family PDZ scaffold protein 1)
- Nos1 (nitric oxide synthase 1, neuronal)
- Nos3 (nitric oxide synthase 3, endothelial cell)
- Ntsr1 (neurotensin receptor 1)
- Oprl1 (opioid receptor-like 1)
- Osr1 (odd-skipped related transcription factor 1)
- Pacsin3 (protein kinase C and casein kinase substrate in neurons 3)
- Park7 (Parkinson disease (autosomal recessive, early onset) 7)
- Pawr (pro-apoptotic WT1 regulator)
- Pcsk9 (proprotein convertase subtilisin/kexin type 9)
- Pik3c2a (phosphatidylinositol-4-phosphate 3-kinase catalytic subunit type 2 alpha)
- Pkd2 (polycystin 2, transient receptor potential cation channel)
- Plcb4 (phospholipase C, beta 4)
- Pln (phospholamban)
- Ppp3ca (protein phosphatase 3, catalytic subunit, alpha isoform)
- Ppp3cb (protein phosphatase 3, catalytic subunit, beta isoform)
- Ppp3cc (protein phosphatase 3, catalytic subunit, gamma isoform)
- Ppp3r1 (protein phosphatase 3, regulatory subunit B, alpha isoform (calcineurin B, type I))
- Ppp3r2 (protein phosphatase 3, regulatory subunit B, alpha isoform (calcineurin B, type II))
- Prkce (protein kinase C, epsilon)
- Prkg2 (protein kinase, cGMP-dependent, type II)
- Pten (phosphatase and tensin homolog)
- Ptger3 (prostaglandin E receptor 3 (subtype EP3))
- Ptgs2 (prostaglandin-endoperoxide synthase 2)
- Ptk2b (PTK2 protein tyrosine kinase 2 beta)
- Rem1 (rad and gem related GTP binding protein 1)
- Rgs4 (regulator of G-protein signaling 4)
- Rgs9 (regulator of G-protein signaling 9)
- Serpine2 (serine (or cysteine) peptidase inhibitor, clade E, member 2)
- Sestd1 (SEC14 and spectrin domains 1)
- Slc26a5 (solute carrier family 26, member 5)
- Slc30a1 (solute carrier family 30 (zinc transporter), member 1)
- Sln (sarcolipin)
- Snx27 (sorting nexin family member 27)
- Spink1 (serine peptidase inhibitor, Kazal type 1)
- Stc1 (stanniocalcin 1)
- Stk39 (serine/threonine kinase 39)
- Tgfb1 (transforming growth factor, beta 1)
- Tgfb2 (transforming growth factor, beta 2)
- Tlr9 (toll-like receptor 9)
- Tmbim6 (transmembrane BAX inhibitor motif containing 6)
- Trdn (triadin)
- Trpv1 (transient receptor potential cation channel, subfamily V, member 1)
- Ubqln1 (ubiquilin 1)
- Ubr3 (ubiquitin protein ligase E3 component n-recognin 3)
- Ucp2 (uncoupling protein 2 (mitochondrial, proton carrier))
- Usp2 (ubiquitin specific peptidase 2)
- Vdac1 (voltage-dependent anion channel 1)
- Vip (vasoactive intestinal polypeptide)
- Wnk1 (WNK lysine deficient protein kinase 1)
- Wnk2 (WNK lysine deficient protein kinase 2)
- Wnk3 (WNK lysine deficient protein kinase 3)
- Wnk4 (WNK lysine deficient protein kinase 4)
- Wwp2 (WW domain containing E3 ubiquitin protein ligase 2)
- Ywhae (tyrosine 3-monooxygenase/tryptophan 5-monooxygenase activation protein, epsilon polypeptide)
- Ywhaq (tyrosine 3-monooxygenase/tryptophan 5-monooxygenase activation protein theta)
- Zfas1 (zinc finger, NFX1-type containing 1, antisense RNA 1)
